# CAGUGGG

Organism: Sus scrofa
Source: miEAA, miRBase Seed family mature

microRNAs (1):
ssc-miR-194a-3p
